microRNA: mmu-miR-294-5p
Species: Mus musculus
Database: DIANA-TarBase v9

Targets supported by HITS-CLIP (1):
Ankfy1
